Organism: Bos taurus
Source: Gene Ontology annotations
Aspect: biological process
Evidence codes: IEA electronic annotation; ISS sequence or structural similarity

Genes annotated directly (1):
- PTGIS (prostaglandin I2 synthase): involved in, ISS

Genes annotated directly: involved in, IEA (10):
- CASP8 (caspase 8)
- CASP9 (caspase 9)
- DLC1 (DLC1 Rho GTPase activating protein)
- FADD (Fas associated via death domain)
- FAP (fibroblast activation protein alpha)
- RIPK1 (receptor interacting serine/threonine kinase 1)
- SIRT2 (sirtuin 2)
- TNFRSF1A (TNF receptor superfamily member 1A)
- TP53BP2 (tumor protein p53 binding protein 2)
- ZC3H12A (zinc finger CCCH-type containing 12A)

GO term: positive regulation of execution phase of apoptosis
Any process that activates or increases the frequency, rate or extent of execution phase of apoptosis.
Identifier: GO:1900119
Synonyms: up regulation of execution phase of apoptosis; up-regulation of execution phase of apoptosis; upregulation of execution phase of apoptosis
Parent terms: is a positive regulation of apoptotic process; is a regulation of execution phase of apoptosis
Regulates: positively regulates execution phase of apoptosis
